Organism: Drosophila melanogaster
Source: Gene Ontology annotations
Aspect: molecular function
Evidence codes: IBA biological aspect of ancestor; IEA electronic annotation; ISS sequence or structural similarity; TAS traceable author statement

Genes annotated directly (1):
- GlnRS (Glutaminyl-tRNA synthetase): enables, TAS PMID:26761199; IEA; ISS; IBA

GO term: glutamine-tRNA ligase activity
Catalysis of the reaction: ATP + L-glutamine + tRNA(Gln) = AMP + diphosphate + L-glutaminyl-tRNA(Gln).
Identifier: GO:0004819
Synonyms: glutaminyl-tRNA synthetase activity
Parent terms: is a aminoacyl-tRNA ligase activity
